GO term: positive regulation of T cell migration
Species: Macaca mulatta
Database: Gene Ontology annotations
Description: Any process that activates or increases the frequency, rate or extent of T cell migration.
Identifier: GO:2000406
Synonyms: positive regulation of T lymphocyte migration; positive regulation of T-cell migration; positive regulation of T-lymphocyte migration
Parent terms: is a positive regulation of lymphocyte migration; is a regulation of T cell migration
Regulates: positively regulates T cell migration
Child terms with annotated genes: positive regulation of T cell chemotaxis (9); positive regulation of T cell extravasation (2); positive regulation of thymocyte migration (1)
Aspect: biological process
Evidence codes: IBA biological aspect of ancestor; IEA electronic annotation; ISS sequence or structural similarity

Genes annotated directly (3):
- AIF1 (allograft inflammatory factor 1): involved in, IEA; ISS
- DOCK8 (dedicator of cytokinesis 8): involved in, IBA; IEA
- TNFRSF14 (TNF receptor superfamily member 14): involved in, IBA

Genes annotated directly: involved in, IEA (8):
- ABL1 (ABL proto-oncogene 1, non-receptor tyrosine kinase)
- APP (amyloid beta precursor protein)
- ASCL2 (achaete-scute family bHLH transcription factor 2)
- ITGB3 (integrin subunit beta 3)
- P4HB (prolyl 4-hydroxylase subunit beta)
- PYCARD (PYD and CARD domain containing)
- RHOA (ras homolog family member A)
- TMEM102 (transmembrane protein 102)

Further genes annotated to more specific terms (10):
ADAM10 ADAM17 CCL5 CCR2 CXCL13 FADD OXSR1 STK39 WNK1 WNT5A
